microRNA set: negative regulation of macrophage colony-stimulating factor production (GO:1901257)
Species: Homo sapiens
Database: miEAA, GO Annotations mature

microRNAs (1):
- hsa-miR-128-3p
